# Hepatitis C virus subtype 2a full_polyprotein 1..3033

Organism: Homo sapiens
Source: Enrichr library Virus-Host PPI P-HIPSTer 2020
Set type: human proteins that interact, or are predicted to interact, with a virus or viral protein
Resource: http://phipster.org/

Genes (65):
- APP (amyloid beta precursor protein)
- ATM (ATM serine/threonine kinase)
- B2M (beta-2-microglobulin)
- BAG3 (BAG cochaperone 3)
- BRCA1 (BRCA1 DNA repair associated)
- CD8A (CD8 subunit alpha)
- CDK2 (cyclin dependent kinase 2)
- CSNK2A1 (casein kinase 2 alpha 1)
- CTNNB1 (catenin beta 1)
- CUL1 (cullin 1)
- DAXX (death domain associated protein)
- DDX3X (DEAD-box helicase 3 X-linked)
- DHX40 (DEAH-box helicase 40)
- DHX9 (DExH-box helicase 9)
- DIAPH1 (diaphanous related formin 1)
- EGFR (epidermal growth factor receptor)
- ELAVL1 (ELAV like RNA binding protein 1)
- EP300 (EP300 lysine acetyltransferase)
- ESR1 (estrogen receptor 1)
- EVL (Enah/Vasp-like)
- EZR (ezrin)
- FASLG (Fas ligand)
- FN1 (fibronectin 1)
- GRB2 (growth factor receptor bound protein 2)
- GSK3B (glycogen synthase kinase 3 beta)
- H2BC21 (H2B clustered histone 21)
- H4C1 (H4 clustered histone 1)
- HSP90AA1 (heat shock protein 90 alpha family class A member 1)
- HSPA4 (heat shock protein family A (Hsp70) member 4)
- HSPA5 (heat shock protein family A (Hsp70) member 5)
- HSPA8 (heat shock protein family A (Hsp70) member 8)
- ITGA4 (integrin subunit alpha 4)
- KLHL26 (kelch like family member 26)
- LILRB1 (leukocyte immunoglobulin like receptor B1)
- MDM2 (MDM2 proto-oncogene)
- NPM1 (nucleophosmin 1)
- PFAS (phosphoribosylformylglycinamidine synthase)
- PHKG2 (phosphorylase kinase catalytic subunit gamma 2)
- PXN (paxillin)
- RAD23B (RAD23 nucleotide excision repair protein B)
- RB1 (RB transcriptional corepressor 1)
- RBL1 (RB transcriptional corepressor like 1)
- RBL2 (RB transcriptional corepressor like 2)
- SFN (stratifin)
- SPTAN1 (spectrin alpha, non-erythrocytic 1)
- SRC (SRC proto-oncogene, non-receptor tyrosine kinase)
- SRPK2 (SRSF protein kinase 2)
- STAT1 (signal transducer and activator of transcription 1)
- STAT3 (signal transducer and activator of transcription 3)
- SUMO2 (small ubiquitin like modifier 2)
- TARS1 (threonyl-tRNA synthetase 1)
- TERF1 (telomeric repeat binding factor 1)
- TERF2 (telomeric repeat binding factor 2)
- TP53 (tumor protein p53)
- UBD (ubiquitin like modifier D)
- VARS1 (valyl-tRNA synthetase 1)
- VCAM1 (vascular cell adhesion molecule 1)
- VCP (valosin containing protein)
- VHL (von Hippel-Lindau tumor suppressor)
- YWHAB (tyrosine 3-monooxygenase/tryptophan 5-monooxygenase activation protein beta)
- YWHAE (tyrosine 3-monooxygenase/tryptophan 5-monooxygenase activation protein epsilon)
- YWHAG (tyrosine 3-monooxygenase/tryptophan 5-monooxygenase activation protein gamma)
- YWHAH (tyrosine 3-monooxygenase/tryptophan 5-monooxygenase activation protein eta)
- YWHAQ (tyrosine 3-monooxygenase/tryptophan 5-monooxygenase activation protein theta)
- YWHAZ (tyrosine 3-monooxygenase/tryptophan 5-monooxygenase activation protein zeta)
